PD179714
Homo sapiens, Probes & Drugs

Targets (16):
- GABRA2 (gamma-aminobutyric acid type A receptor subunit alpha2): biochemical pActivity 6.16
- GABRD (gamma-aminobutyric acid type A receptor subunit delta): biochemical pActivity 6.16
- GABRA5 (gamma-aminobutyric acid type A receptor subunit alpha5): biochemical pActivity 6.16
- GABRB1 (gamma-aminobutyric acid type A receptor subunit beta1): biochemical pActivity 6.16
- GABRG1 (gamma-aminobutyric acid type A receptor subunit gamma1): biochemical pActivity 6.16
- GABRA1 (gamma-aminobutyric acid type A receptor subunit alpha1): biochemical pActivity 6.16
- GABRQ (gamma-aminobutyric acid type A receptor subunit theta): biochemical pActivity 6.16
- GABRB2 (gamma-aminobutyric acid type A receptor subunit beta2): biochemical pActivity 6.16
- GABRA6 (gamma-aminobutyric acid type A receptor subunit alpha6): biochemical pActivity 6.16
- GABRB3 (gamma-aminobutyric acid type A receptor subunit beta3): biochemical pActivity 6.16
- GABRA4 (gamma-aminobutyric acid type A receptor subunit alpha4): biochemical pActivity 6.16
- GABRE (gamma-aminobutyric acid type A receptor subunit epsilon): biochemical pActivity 6.16
- GABRP (gamma-aminobutyric acid type A receptor subunit pi): biochemical pActivity 6.16
- GABRG2 (gamma-aminobutyric acid type A receptor subunit gamma2): biochemical pActivity 6.16
- GABRA3 (gamma-aminobutyric acid type A receptor subunit alpha3): biochemical pActivity 6.16
- GABRG3 (gamma-aminobutyric acid type A receptor subunit gamma3): biochemical pActivity 6.16
